# regulation of centrosome duplication

Organism: Caenorhabditis elegans
Source: Gene Ontology annotations
Aspect: biological process
Evidence codes: IGI genetic interaction; IMP mutant phenotype

Any process that modulates the frequency, rate or extent of centrosome duplication. Centrosome duplication is the replication of a centrosome, a structure comprised of a pair of centrioles and peri-centriolar material from which a microtubule spindle apparatus is organized.

Genes annotated directly (6):
- atx-2 (Ataxin-2 homolog;Sm domain-containing protein): involved in, IGI with zyg-1 PMID:27689799
- szy-2 (Protein phosphatase inhibitor 2): involved in, IGI with zyg-1 PMID:17446307; IMP PMID:17446307
- sun-1 (Sun domain-containing protein 1): involved in, IGI with zyg-1 PMID:17446307
- zyg-1 (putative serine/threonine-protein kinase zyg-1): involved in, IGI with UniProtKB:G5ED29 PMID:27689799
- szy-4 (Suppressor of ZYg-1): involved in, IGI with zyg-1 PMID:17446307
- szy-20 (SUZ domain-containing protein;Suppressor of zyg-1 protein 20): involved in, IGI with zyg-1 PMID:17446307

Further genes annotated to more specific terms (8):
- sds-22 (Protein phosphatase 1 regulatory subunit SDS22 homolog)
- efl-1 (E2F/DP family winged-helix DNA-binding domain-containing protein)
- skr-2 (Skp1-related protein)
- cul-1 (Cullin-1)
- lin-23 (F-box domain-containing protein;F-box/WD repeat-containing protein lin-23)
- skr-1 (Skp1-related protein)
- sel-10 (F-box/WD repeat-containing protein sel-10)
- dpl-1 (Transcription factor dpl-1)

Identifier: GO:0010824
Parent terms: is a regulation of centrosome cycle
Regulates: regulates centrosome duplication
Child terms with annotated genes: positive regulation of centrosome duplication (1); negative regulation of centrosome duplication (7); regulation of centriole replication (3)
